ZEB2 (zinc finger E-box binding homeobox 2)
Homo sapiens, TFLink, small-scale evidence

Targets (10):
- FZR1 (fizzy and cell division cycle 20 related 1): chromatin immunoprecipitation assay, inferred by curator [ReMap, TRRUST]; PMID 11430829, 29126285, 20682777, 23376074, 20053763, 22227038 and 1 more
- CDH1 (cadherin 1): chromatin immunoprecipitation assay, inferred by curator [GTRD, HTRI, ORegAnno, ReMap, TRRUST]; PMID 11430829, 29126285, 20682777, 23376074, 20053763, 26578589 and 5 more
- CXADR (CXADR cell adhesion molecule): inferred by curator [TRRUST]; PMID 29087512, 10487759
- MTA3 (metastasis associated 1 family member 3): inferred by curator [IntAct_via_DoRothEA]; PMID 26028330, 24234451
- GJB2 (gap junction protein beta 2): inferred by curator [ORegAnno]; PMID 26578589, 16314317
- POU5F1 (POU class 5 homeobox 1): inferred by curator [TRRUST]; PMID 23049906, 29087512
- MEOX2 (mesenchyme homeobox 2): inferred by curator [TRRUST]; PMID 29087512, 20516212
- VIM (vimentin): chromatin immunoprecipitation assay, inferred by curator [GTRD, ReMap, TRRUST]; PMID 29126285, 29087512, 22227038, 27924024
- ITGA5 (integrin subunit alpha 5): chromatin immunoprecipitation assay, inferred by curator [ReMap, TRRUST]; PMID 29126285, 29087512, 22227038
- EHMT2 (euchromatic histone lysine methyltransferase 2): chromatin immunoprecipitation assay, inferred by curator [GTRD, IntAct_via_DoRothEA, ReMap]; PMID 26028330, 29126285, 27924024, 24234451
